Gene list: MP_DECREASED_GLUCAGON_SECRETION
Species: Mus musculus
Database: MSigDB 2026.2.Mm, Mammalian Phenotype Ontology
Description: reduction in the production or release of this hormone secreted by the alpha cells of the islets of Langerhans; it normally plays a role in regulation of blood glucose concentration, ketone metabolism, and other biochemical and physiological processes
Exact source: MP:0002711

Members (11):
- Cacna1c (calcium channel, voltage-dependent, L type, alpha 1C subunit)
- Cacna1e (calcium channel, voltage-dependent, R type, alpha 1E subunit)
- Chrm3 (cholinergic receptor, muscarinic 3, cardiac)
- Dbh (dopamine beta hydroxylase)
- Gper1 (G protein-coupled estrogen receptor 1)
- Il6 (interleukin 6)
- Kcnj11 (potassium inwardly rectifying channel, subfamily J, member 11)
- Nkx2-2 (NK2 homeobox 2)
- Paupar (Pax6 upstream antisense RNA)
- Pcsk2 (proprotein convertase subtilisin/kexin type 2)
- Snap25 (synaptosomal-associated protein 25)
